Organism: Homo sapiens
Source: Harmonizome dataset CCLE Cell Line Gene CNV Profiles
Set type: cell line
Association: gene-cell line associations by copy number variation of gene across cell lines
Measurement: copy number variation by microarray

High copy number (101):
- LINC01242 (long independently transcribed non-coding RNA 1242)
- MTMR6 (myotubularin related protein 6)
- NUP58 (nucleoporin 58)
- CIMAP1B (ciliary microtubule associated protein 1B)
- KIR3DL2 (killer cell immunoglobulin like receptor, three Ig domains and long cytoplasmic tail 2)
- ATP8A2 (ATPase phospholipid transporting 8A2)
- ERG (ETS transcription factor ERG)
- LINC01106 (long independently transcribed non-coding RNA 1106)
- INPP5F (inositol polyphosphate-5-phosphatase F)
- HLA-DQB1 (major histocompatibility complex, class II, DQ beta 1)
- STK32B (serine/threonine kinase 32B)
- LIN52 (lin-52 DREAM MuvB core complex component)
- NPHP4 (nephrocystin 4)
- TOPORS (TOP1 binding arginine/serine rich protein, E3 ubiquitin ligase)
- TZMP1 (transition zone microprotein 1)
- RIGI (RNA sensor RIG-I)
- ACO1 (aconitase 1)
- NDUFB6 (NADH:ubiquinone oxidoreductase subunit B6)
- TAF1L (TATA-box binding protein associated factor 1 like)
- OR2T29 (olfactory receptor family 2 subfamily T member 29)
- MIR4721 (microRNA 4721)
- TUFM (Tu translation elongation factor, mitochondrial)
- SEPTIN14P20 (septin 14 pseudogene 20)
- RRN3P2 (RRN3 pseudogene 2)
- MIR4517 (microRNA 4517)
- NFATC2IP (nuclear factor of activated T cells 2 interacting protein)
- CD19 (CD19 molecule)
- RABEP2 (rabaptin, RAB GTPase binding effector protein 2)
- OR2T34 (olfactory receptor family 2 subfamily T member 34)
- ATXN2L (ataxin 2 like)
- LAT (linker for activation of T cells)
- SPNS1 (SPNS lysolipid transporter 1, lysophospholipid)
- ERBB3 (erb-b2 receptor tyrosine kinase 3)
- USP17L3 (ubiquitin specific peptidase 17 like family member 3)
- USP17L4 (ubiquitin specific peptidase 17 like family member 4)
- SH2B1 (SH2B adaptor protein 1)
- ATP2A1 (ATPase sarcoplasmic/endoplasmic reticulum Ca2+ transporting 1)
- LOC100289092
- PCMTD2 (protein-L-isoaspartate (D-aspartate) O-methyltransferase domain containing 2)
- SOX18 (SRY-box transcription factor 18)
- C20orf204 (chromosome 20 open reading frame 204)
- RGS19 (regulator of G protein signaling 19)
- LKAAEAR1 (LKAAEAR motif containing 1)
- NPBWR2 (neuropeptides B and W receptor 2)
- PRPF6 (pre-mRNA processing factor 6)
- ZNF512B (zinc finger protein 512B)
- SAMD10 (sterile alpha motif domain containing 10)
- UCKL1-AS1 (UCKL1 antisense RNA 1)
- TCEA2 (transcription elongation factor A2)
- MYT1 (myelin transcription factor 1)
- ZGPAT (zinc finger CCCH-type and G-patch domain containing)
- UCKL1 (uridine-cytidine kinase 1 like 1)
- MIR647 (microRNA 647)
- MIR1914 (microRNA 1914)
- ABHD16B (abhydrolase domain containing 16B)
- TPD52L2 (TPD52 like 2)
- MIR941-2 (microRNA 941-2)
- MIR941-4 (microRNA 941-4)
- MIR941-3 (microRNA 941-3)
- MIR941-1 (microRNA 941-1)
- DNAJC5 (DnaJ heat shock protein family (Hsp40) member C5)
- USP17L8 (ubiquitin specific peptidase 17 like family member 8)
- ARFRP1 (ARF related protein 1)
- TNFRSF6B (TNF receptor superfamily member 6b)
- RTEL1-TNFRSF6B (RTEL1-TNFRSF6B readthrough (NMD candidate))
- RTEL1 (regulator of telomere elongation helicase 1)
- STMN3 (stathmin 3)
- SLC2A4RG (SLC2A4 regulator)
- LIME1 (Lck interacting transmembrane adaptor 1)
- XKR6 (XK related 6)
- ZBTB46 (zinc finger and BTB domain containing 46)
- SIGLEC14 (sialic acid binding Ig like lectin 14)
- OPRL1 (opioid related nociceptin receptor 1)
- RBFOX1 (RNA binding fox-1 homolog 1)
- USP17L1 (ubiquitin specific peptidase 17 like family member 1)
- FAM66E (family with sequence similarity 66 member E)
- MIR1307 (microRNA 1307)
- ATP5MK (ATP synthase membrane subunit k)
- ZNF705G (zinc finger protein 705G)
- SESTD1 (SEC14 and spectrin domain containing 1)
- SCP2D1-AS1 (SCP2D1 antisense RNA 1)
- SCP2D1 (SCP2 sterol binding domain containing 1)
- LINC00652 (long independently transcribed non-coding RNA 652)
- LOC100270804
- NAA20 (N-alpha-acetyltransferase 20, NatB catalytic subunit)
- RIN2 (Ras and Rab interactor 2)
- LINC00851 (long independently transcribed non-coding RNA 851)
- MIR3192 (microRNA 3192)
- DZANK1 (double zinc ribbon and ankyrin repeat domains 1)
- RBBP9 (RB binding protein 9, serine hydrolase)
- POLR3F (RNA polymerase III subunit F)
- SEC23B (SEC23 homolog B, COPII component)
- SMIM26 (small integral membrane protein 26)
- DTD1 (D-aminoacyl-tRNA deacylase 1)
- OVOL2 (ovo like zinc finger 2)
- KAT14 (lysine acetyltransferase 14)
- PET117 (PET117 cytochrome c oxidase chaperone)
- MGME1 (mitochondrial genome maintenance exonuclease 1)
- SNORD17 (small nucleolar RNA, C/D box 17)
- SNX5 (sorting nexin 5)
- PDCD11 (programmed cell death 11)

Low copy number (681):
SPEF2, FRMPD4, PAPPA, KLF12, LRRIQ4, LOC100631378, RPS6, RRAGA, SCARNA8, PLIN2, DENND4C, SNAPC3, INSL4, RLN2, RCL1, TRG-AS1, SORT1, HAUS6, CPE, LOC643339, WDR47, CER1, UHRF2, IL33, RANBP6,
MIR4665, TPD52L3, ERMP1, VTI1A, KCNG2, LINC01235, MIR4275, PPM1L, MIR101-2, MLANA, BCOR, MIR3152, ACER2, INSL6, CHD2, ZDHHC21, BRD10, PDCD1LG2, RIC1, MPDZ, PLPPR5, PLPP6, CDC37L1, PMPCA, ENTR1,
INPP5E, SEC16A, C9orf163, DMAC1, SOHLH1, LCN9, TMEM250, OBP2A, LCN1, PAEP, LINC01502, UBAC1, CD274, PSIP1, BRD3OS, LINC00583, TYRP1, MIR3689A, MIR3689D1, MIR3689B, MIR3689D2, MIR3689C, FCN1, FCN2, MIR3689F,
MIR3689E, GLT6D1, KCNT1, CAMSAP1, C8G, PTGDS, CLIC3, LCNL1, PAXX, DPP7, LCN12, LCN8, LCN15, LCN10, SNORA17B, SNHG7, LCN6, LOC100128593, DIPK1B, SNORA17A, CCDC183-AS1, TMEM141, CCDC183, RNU6ATAC, PCDH11Y,
COL26A1, TTC39B, SPATA2, TRERNA1, UBE2V1, PEDS1-UBE2V1, PEDS1, CEBPB, LOC100131496, NCOA3, DPM1, KCNG1, MOCS3, MIR645, BCAS4, RIPOR3, PARD6B, PCDH7, LOC401557, GLIS3-AS1, ZMYND19, SYT2, DPH7, LINC00494, MIR3194,
SNORD12B, SNORD12C, SNORD12, ZFAS1, MYMK, FAM163B, GTF3C4, TTF1, CACFD1, ADAMTS13, REXO4, SNORD24, SLC2A6, SURF1, SURF2, SURF4, RPL7A, SNORD36C, SURF6, STKLD1, MED22, SNORD36B, SNORD36A, OBP2B, GBGT1,
SNORD62A, SNORD62B, PRRC2B, CFAP299, UCK1, FUT7, UAP1L1, SAPCD2, AGPAT2, ENTPD2, NPDC1, LINC02908, MAN1B1, EGFL7, MIR126, ABCA2, MAN1B1-DT, MIR4674, FBXW5, LRRC26, MIR3621, MAMDC4, PHPT1, MIR4292, EDF1,
AJM1, MIR4479, RABL6, GRIN1, TRAF2, MIR4669, RNF114, CYSRT1, STPG3-AS1, SSNA1, NDOR1, CIMIP2A, TMEM203, SLC34A3, RNF224, STPG3, TUBB4B, RNF208, ANAPC2, TPRN, NRARP, NELFB, PLPP7, KCNK15, CCN5,
MIR3646, TTPAL, LINC01260, PKIG, SERINC3, ARFGEF2, ZNFX1, OSER1-DT, OSER1, FITM2, GDAP1L1, R3HDML, RIMS4, ARRDC1, ARRDC1-AS1, CCDC171, LOC389705, RLN1, TP53RK, SLC2A10, SLC35H1, OCSTAMP, SLC12A5, ZNF334, MKRN7P,
ELMO2, ZNF663P, CDH22, CD40, NCOA5, NSMF, ENTPD8, NOXA1, SLC9A8, MIR3616, ZMYND8, ADNP, SPATA6L, DBH, OLFM1, MIR602, EHMT1, POMT1, MRPL41, KCNB1, WFDC12, KCNS1, WFDC5, VLDLR, PUM3,
STK4, YWHAB, B4GALT5, KCNV2, WFDC11, WFDC10A, WFDC9, VLDLR-AS1, PI3, SLPI, SEMG2, SPINT3, WFDC6, EPPIN-WFDC6, EPPIN, RBPJL, SDC4, TP53TG5, SYS1, WFDC10B, WFDC13, PPP1R26-AS1, MED27, DDX31, BARHL1,
UBE2C, TNNC2, PCIF1, CTSA, PLTP, SNX21, MMP9, RALGDS, ZNG1A, SARDH, NACC2, LHX2, MIR601, CRB2, GAPVD1, WDR5, SLC13A3, RXRA, FAM78A, DDX27, CSE1L, QRFP, CFAP77, SLC25A25-AS1, PTGES2-DT,
PTGES2, ODF2, BBLN, COQ4, SLC27A4, TRUB2, CERCAM, URM1, GOLGA2, MIR219A2, SWI5, MIR219B, OR1L4, OR1L3, OR1L1, FAM171A1, AIF1L, WFDC3, DNTTIP1, PNPLA7, MIR600HG, MIR600, STRBP, GPR21, LURAP1L,
JPH2, MATN4, ADAMTSL2, STK4-DT, PABPC1L, WFDC2, SEMG1, PIGT, ZBTB6, ZBTB26, PPP1R26, SPACA9, NEURL2, ZSWIM1, SPATA25, SETX, ZSWIM3, CELP, ACOT8, ZNF335, GTF3C5, GOLGA1, RPL35, ARPC5L, RABEPK,
HSPA5, WDR38, ADGRD2, NR5A1, THADA, LOC100129034, NRON, HNF4A, ZBTB43, SLC25A25, GLE1, NAIF1, CIZ1, MIR3154, MIR199B, SNORD90, PIP5KL1, EEIG1, DPM2, OR1K1, OR5C1, ST6GALNAC4, ST6GALNAC6, OR1L6, OR1B1,
ZER1, OR1Q1, C9orf78, BRD3, SULF2, OR1N1, OR1L8, OR1J4, OR1N2, OR1J1, OR1J2, TOMM34, ZBTB34, MIR3960, MIR2861, CDK9, NTNG2, FPGS, STXBP1, CFAP157, PTRH1, MIR3911, TOR2A, TTC16, SH2D3C,
PIERCE1, DNLZ, CARD9, MRPS2, MIR181A2, MIR181B2, MIR181A2HG, GFI1B, TSC1, OLFML2A, PREX1, ANGPTL2, STAU1, NEK6, ADA, FIBCD1, NUP214, MAPKAP1, AK8, RNU6-66P, DNM1, PDCL, RC3H2, MIR4672, AK1,
LOC100506100, ZDHHC12, SH3GLB2, DOLK, PKN3, TBC1D13, PHYHD1, SPOUT1, LRRC8A, ENDOG, CNTLN, ASB6, NTMT1, PTGES, TOR1B, TOR1A, PTGS1, NDUFA8, MORN5, LHX6, PBX3, RBM18, MRRF, PTGIS, PTPN1,
ZNF79, RPL12, SNORA65, NFIB, ENG, RAPGEF1, DBNDD2, GPSM1, DKFZP434A062, SNAPC4, DYNC2I2, SPTAN1, ABO, CEL, SCAI, LINC02907, PSMB7, EXOSC2, DOCK8-AS1, SNAI1, GTSF1L, TOX2, SLC1A1, LCN2, LINC02913,
LINC00963, SET, IER5L, C9orf50, KYAT1, NUP188, NIBAN2, SLC2A8, RABGAP1, SYS1-DBNDD2, ADAMTSL1, LRSAM1, CRAT, MIR4673, GPR107, NCS1, GARNL3, MEGF9, CDK5RAP2, NR6A1, PPP6C, LOC100272217, DMRT2, PRDM12, SCYL2,
DEPDC4, MIGA2, DOLPP1, PRRX2, MIR4478, GGTA1P, MVB12B, RALGPS1, PTPA, NFATC2, LOC100288842, PSMD5, ASS1, DMRT3, ARID3B, UBL7-DT, UBL7, LHX3, SLC24A2, GLDC, ACTR6, RFX3, SPINT4, FBXW2, CUTALP,
FUBP3, PHF19, DMRT1, TOR4A, LMX1B, FREM1, QSOX2, AK3, MIR1827, GOLGA2P5, C5, BRINP1, TRAF1, COL5A1, USP20, UGT2B11, SAXO1, SNORA70C, TRIM32, ABL1, TLR4, TTLL11, GSN, MIR147A, WFDC8,
CNTRL, FNBP1, STOM, LOC100507217, RAB14, UGT2A3, ARHGAP6, LAMC3, TTTY20, TSPY8, TSPY1, MIR3175, KALRN, ZNF438, FAM197Y5, FAM197Y2, BNC2, DAB2IP, DENND1A, RP9, UGT2B7, JAK2, NT5C3A, PTPN14, KCTD8,
AMBP, ATP6V1G1, TMEM268, KIF12, MIR455, LRRC37A5P, GNG10, UGCG, MIR4668, SUSD1, SHOC1, TSPY4, TSPY3, KLF4, POLE3, ALAD, HDHD3, RBMY3AP, SLC46A2, BSPRY, C9orf43, TNFSF15, OR13C4, OR13F1, TNFSF8,
RMDN2, RAD23B, LOC100505478, SLC31A2, FKBP15, RNF183, PRPF4, CDC26, RGS3, WDR31, CACNA1B, OR13D1, LOC286367, OR13C9, MTCL1, OR13C8, OR13C3, CHRM2, LINC00474, OR2K2, LINC01270, LOC349160, SLC31A1, FAM225A, NIPSNAP3B,
NIPSNAP3A, ACTL7B, ACTL7A, TMEM245, ABITRAM, FRRS1L, MIR32, MIR873, MIR876, ZNF618, TXN, TXNDC8, TAL2, ZFP37, ASTN2-AS1, WHRN, INIP, SNX30, AKNA, ELP1, OR4K14, MUSK, OR4K15, FKTN, OSGEP,
PIP4P1, KLHL33, APEX1, RNASE10, PNP, RNASE12, PTPN3, CTNNAL1, OR4K17, OR11H4, OR4N5, TEP1, TTC5, SNORD126, CCNB1IP1, RPPH1, OR11H6, OR11G2, MIR4473, OR4K13, TNC, ZNF483, PTGR1, ECPAS, DNAJC25-GNG10,
DNAJC25, TMEM38B, PLGRKT, FSD1L, DOCK8, SLC44A1

Set: SR786
